riboflavin metabolic process
Saccharomyces cerevisiae S288C, Gene Ontology annotations

The chemical reactions and pathways involving riboflavin (vitamin B2), the precursor for the coenzymes flavin mononucleotide (FMN) and flavin adenine dinucleotide (FAD).

Identifier: GO:0006771
Synonyms: riboflavin metabolism; vitamin B2 metabolic process; vitamin B2 metabolism; vitamin G metabolic process; vitamin G metabolism
Parent terms: is a flavin-containing compound metabolic process
Child terms with annotated genes: riboflavin biosynthetic process (7)
Aspect: biological process
Evidence codes: IBA biological aspect of ancestor

Genes annotated directly (1):
- FMN1 (riboflavin kinase): involved in, IBA

Further genes annotated to more specific terms (6):
RIB3, RIB1, RIB4, RIB7, RIB5, RIB2
